Organism: Homo sapiens
Source: Alliance of Genome Resources disease annotations
Evidence codes: IAGP association of genotype and phenotype; IEA electronic annotation

Associated genes (1):
- RHO (rhodopsin): implicated via orthology, IEA based on Rho (Mmu) | implicated, IAGP

Disease: congenital stationary night blindness autosomal dominant 1
A congenital stationary night blindness characterized by autosomal dominant inheritance that has material basis in mutations in the RHO gene on chromosome 3q22.1.
Identifier: DOID:0110862
Synonyms: CSNBAD1; rhodopsin-related congenital stationary night blindness
Parent terms: is a congenital stationary night blindness; is a autosomal dominant disease
